hyperglycemia
Mus musculus (genes given as human orthologs), Harmonizome dataset MPO Gene-Phenotype Associations

Link: http://www.informatics.jax.org/searches/Phat.cgi?id=MP:0001559
Set type: phenotype
Association: gene-phenotype associations from phenotyping studies of knockout mice
Measurement: association by various assays depending on phenotype

Genes (79):
- NPY1R (neuropeptide Y receptor Y1)
- IDE (insulin degrading enzyme)
- NCOA3 (nuclear receptor coactivator 3)
- NPBWR1 (neuropeptides B and W receptor 1)
- ANGPTL6 (angiopoietin like 6)
- LEPR (leptin receptor)
- INSL5 (insulin like 5)
- PDCD1LG2 (programmed cell death 1 ligand 2)
- RPS6KB1 (ribosomal protein S6 kinase B1)
- PCK1 (phosphoenolpyruvate carboxykinase 1)
- NMU (neuromedin U)
- TLR3 (toll like receptor 3)
- ADIPOR1 (adiponectin receptor 1)
- LEP (leptin)
- LIPE (lipase E, hormone sensitive type)
- SEC61A1 (SEC61 translocon subunit alpha 1)
- PRKAA2 (protein kinase AMP-activated catalytic subunit alpha 2)
- MGAT4A (alpha-1,3-mannosyl-glycoprotein 4-beta-N-acetylglucosaminyltransferase A)
- ILDR2 (immunoglobulin like domain containing receptor 2)
- SLC2A2 (solute carrier family 2 member 2)
- CTSV (cathepsin V)
- SIM1 (SIM bHLH transcription factor 1)
- SIRT3 (sirtuin 3)
- AGAP2 (ArfGAP with GTPase domain, ankyrin repeat and PH domain 2)
- CLOCK (clock circadian regulator)
- ADIPOR2 (adiponectin receptor 2)
- NKX2-2 (NK2 homeobox 2)
- ASIP (agouti signaling protein)
- IRS2 (insulin receptor substrate 2)
- ADRA1B (adrenoceptor alpha 1B)
- NEUROD1 (neuronal differentiation 1)
- AGPAT2 (1-acylglycerol-3-phosphate O-acyltransferase 2)
- RBM4B (RNA binding motif protein 4B)
- CTF1 (cardiotrophin 1)
- COL5A3 (collagen type V alpha 3 chain)
- TGM2 (transglutaminase 2)
- FGL1 (fibrinogen like 1)
- HNF1A (HNF1 homeobox A)
- INS (insulin)
- MIR375 (microRNA 375)
- CTSB (cathepsin B)
- LDLR (low density lipoprotein receptor)
- GCK (glucokinase)
- TRH (thyrotropin releasing hormone)
- STXBP3 (syntaxin binding protein 3)
- GLIS3 (GLIS family zinc finger 3)
- ADIPOQ (adiponectin, C1Q and collagen domain containing)
- SGMS1 (sphingomyelin synthase 1)
- CACNA1E (calcium voltage-gated channel subunit alpha1 E)
- CRTC1 (CREB regulated transcription coactivator 1)
- DNAJC3 (DnaJ heat shock protein family (Hsp40) member C3)
- SERPINE1 (serpin family E member 1)
- EIF2AK3 (eukaryotic translation initiation factor 2 alpha kinase 3)
- CAV1 (caveolin 1)
- WRN (WRN RecQ like helicase)
- RBM4 (RNA binding motif protein 4)
- OCA2 (OCA2 melanosomal transmembrane protein)
- CRH (corticotropin releasing hormone)
- SH2B1 (SH2B adaptor protein 1)
- SLC2A4 (solute carrier family 2 member 4)
- PTTG1 (PTTG1 regulator of sister chromatid separation, securin)
- HPRT1 (hypoxanthine phosphoribosyltransferase 1)
- CDK4 (cyclin dependent kinase 4)
- HTR2C (5-hydroxytryptamine receptor 2C)
- GHR (growth hormone receptor)
- MC4R (melanocortin 4 receptor)
- RAPGEF3 (Rap guanine nucleotide exchange factor 3)
- INSR (insulin receptor)
- ALMS1 (ALMS1 centrosome and basal body associated protein)
- MYD88 (MYD88 innate immune signal transduction adaptor)
- PPARG (peroxisome proliferator activated receptor gamma)
- BSCL2 (BSCL2 lipid droplet biogenesis associated, seipin)
- PLSCR3 (phospholipid scramblase 3)
- GIPR (gastric inhibitory polypeptide receptor)
- CPE (carboxypeptidase E)
- PDX1 (pancreatic and duodenal homeobox 1)
- CTSS (cathepsin S)
- SQSTM1 (sequestosome 1)
- AKT2 (AKT serine/threonine kinase 2)
